Organism: Mus musculus
Source: Gene Ontology annotations
Aspect: biological process
Evidence codes: IEA electronic annotation; ISO sequence orthology

Genes annotated directly (1):
- Apoe (apolipoprotein E): involved in, IEA; ISO

GO term: positive regulation of lipid transport across blood-brain barrier
Any process that activates or increases the frequency, rate or extent of lipid transport across blood-brain barrier.
Identifier: GO:1903002
Synonyms: positive regulation of lipid transport across blood brain barrier; up regulation of lipid transport across blood brain barrier; up-regulation of lipid transport across blood brain barrier; upregulation of lipid transport across blood brain barrier
Parent terms: is a positive regulation of lipid transport; is a positive regulation of transport across blood-brain barrier; is a regulation of lipid transport across blood-brain barrier
Regulates: positively regulates lipid transport across blood-brain barrier
